Relations of Homo sapiens OR4D6 in curated interaction databases, through Pathway Commons

OR4D6 interacts with APP (BioGRID) [PMID 21244100, 21832049]; LRRC8E (BioGRID) [PMID 33961781]; PARP2 (IntAct) [PMID 21812934].